Organism: Homo sapiens
Source: Enrichr library BioPlex 2017
Set type: proteins that physically interact with the named protein or belong to its complex
Resource: http://bioplex.hms.harvard.edu/

Genes (15):
ARSA, ARSK, CHPF2, DPEP3, GALNS, HYAL2, ITGAV, KDELR3, LRFN3, METTL9, OS9, PLTP, POFUT4, POGLUT1, TAFAZZIN

Set: DPEP2
